nasal mucosa
Sus scrofa, TISSUES (Jensen lab), knowledge channel; confidence from 1 to 5

The mucosa, or mucous membrane, is a type of tissue that lines the nasal cavity. Mucous membranes are usually moist tissues that are bathed by secretions such as in the nose.

Identifier: BTO:0000912
Parent terms: is a respiratory epithelium; is a respiratory mucosa; part of nose
Aspect: BrendaTissueOBO

Genes annotated directly (1):
- OBP (odorant binding protein): confidence 4, UniProtKB-RC
